# acat2

Organism: Homo sapiens
Source: Harmonizome dataset GeneRIF Biological Term Annotations
Set type: biological term
Association: gene-biological term associations from literature-supported statements describing functions of genes
Measurement: association by literature curation

acetyl-CoA acetyltransferase 2. The product of this gene is an enzyme involved in lipid metabolism, and it encodes cytosolic acetoacetyl-CoA thiolase. This gene shows complementary overlapping with the 3-prime region of the TCP1 gene in both mouse and human. These genes are encoded on opposite strands of DNA, as well as in opposite transcriptional orientation. Alternatively spliced transcript variants encoding different isoforms have been found for this gene. [provided by RefSeq, Dec 2014] (NCBI Entrez Gene Database, 39)

Genes (11):
- SOAT1 (sterol O-acyltransferase 1)
- SOAT2 (sterol O-acyltransferase 2)
- NPC1L1 (NPC1 like intracellular cholesterol transporter 1)
- APOB (apolipoprotein B)
- DLAT (dihydrolipoamide S-acetyltransferase)
- DGAT1 (diacylglycerol O-acyltransferase 1)
- ACAT2 (acetyl-CoA acetyltransferase 2)
- HNF1B (HNF1 homeobox B)
- HNF1A (HNF1 homeobox A)
- HNF4A (hepatocyte nuclear factor 4 alpha)
- LDLR (low density lipoprotein receptor)
